Organism: Gallus gallus
Source: Gene Ontology annotations
Aspect: molecular function
Evidence codes: IEA electronic annotation

Genes annotated directly (1):
- ALDH3A2: enables, IEA

GO term: farnesal dehydrogenase (NAD+) activity
Catalysis of the reaction: (2E,6E)-farnesal + NAD+ + H2O = (2E,6E)-farnesoate + NADH + 2 H+.
Identifier: GO:0120553
Parent terms: is a aldehyde dehydrogenase (NAD+) activity
